endosome membrane
Xenopus laevis, Gene Ontology annotations

The lipid bilayer surrounding an endosome.

Identifier: GO:0010008
Synonyms: endosomal membrane
Parent terms: is a cytoplasmic vesicle membrane; is a bounding membrane of organelle; part of endosome
Child terms with annotated genes: ESCRT I complex (8); ESCRT II complex (4); ESCRT III complex (2); cytoplasmic side of endosome membrane (1); early endosome membrane (113); late endosome membrane (110); endolysosome membrane (1); recycling endosome membrane (68)
Aspect: cellular component
Evidence codes: IEA electronic annotation; ISS sequence or structural similarity

Genes annotated directly (3):
- arhgap26.L (Rho GTPase activating protein 26 L homeolog): located in, ISS; IEA
- mtmr4.L (myotubularin related protein 4 L homeolog): is active in, ISS
- pmepa1.L (prostate transmembrane protein, androgen induced 1 L homeolog): located in, ISS

Genes annotated directly: located in, IEA (109):
abca2.L, abcb11.2.S, abcb6.L, abcc5.L, acap1.S, acap2.L, acap2.S, acap3.L, acap3.S, aqp4.L, arf6.2.S, arhgap10.L, arhgap10.S, arhgap26.S, becn1.L, chmp1a.S, chmp5.L, clcn5.L, clcn6.L, cptp.L, dio3.L, dtnbp1.L, dtnbp1.S, ehd2.L, ehd2.S,
ehd3.L, ehd3.S, ehd4.L, ehd4.S, furin.L, furin.S, fzd7.L, fzd7.S, gltpd2.L, gltpd2.S, gnpnat1.L, itm2b.L, kcnk6.L, kcnk6.S, lamp2.L, lamp2.S, lamp5.S, leprot.L, leprot.S, litaf.L, litaf.S, litafd.L, litafd.S, marchf2.S, mcoln1.L,
mcoln2.L, mcoln3.L, mcoln3.S, napepld.L, napepld.S, ntrk2.L, ntrk2.S, pi4k2a.L, pld3.L, rab10.L, rab23.S, rab8a.L, rab8b.L, rab8b.S, rhobtb1.L, rhobtb1.S, rhobtb2.L, rhobtb2.S, rnf167.L, rnf167.S, slc15a4.L, slc30a2.L, slc30a2.S, slc46a1.L, slc48a1.L,
slc48a1.S, slc6a4.L, slc6a4.S, sort1.S, sppl2b.S, steap2.L, steap2.S, steap3.L, steap4.2.L, steap4.L, tab2.L, tab2.S, tbc1d5.L, tlr3.L, tmem150b.L, tmem150b.S, tmem45b.S, tpcn1.L, usp8.L, usp8.S, vac14.L, vps16.S, vps26a.L, vps26a.S, vps26b.L,
vps29.S, vps41.S, vps45.S, vps53.L, vps53.S, vta1.L, vta1.S, wdr44.L, zfyve27.L

Further genes annotated to more specific terms (233):
cftr.L, chmp4b.L, slc9a9.L, abhd6.S, lamp1.S, slc31a2.S, atg9a.S, mvb12b.S, inpp5b.L, abhd17c.S, pld1.S, gga1.S, snf8.L, zfyve28a.L, pld1.L, sh3gl1.L, nsg1.L, lamtor1.S, tmem163.L, arl8b.S, slc39a4.S, rab7a.S, slc38a9.L, hgs.L, atp13a2.L,
stam2.S, atg9a.L, chmp2a.L, ephb1.L, rab5b.L, zfyve16.S, slc11a2.L, gga3.S, laptm4b.L, cdip1.L, stam.L, marchf8.L, chmp6.L, vps37b.L, dagla.L, ubap1.S, rab11b.L, vps33a.L, osbpl11.S, rab7a.L, stx7.L, chmp7.L, osbpl11.L, chmp2b.L, vps4b.L,
zfyve9.S, chmp4b.S, pld3.S, rab5a.L, snx1.L, mapkap1.S, vamp7.L, stx12.L, rap2c.L, chmp4c.L, rnf13.L, cd63.S, mtmr2.L, slc30a4.L, ocrl.S, rab11fip3.S, ntrk1.L, abhd17a.L, rap2c.S, tpcn2.L, clcn3.L, mmgt1.L, vps37a.L, vopp1.L, rap2a.L,
abhd17c.L, vps33b.L, stard3.S, rab14.S, abhd17b.L, lamtor3.L, abhd17a.S, snx16.S, snx16.L, slc9a5.L, pikfyve.L, tmem59.S, scamp5.2.L, rnf13.S, syndig1.L, snx21.S, rab11fip2.S, rap2b.L, lamtor2.S, lamtor3l.L, clcn3.S, mvb12b.L, tspan15.L, mtmr2.S, snx20.L,
arl10b.L, rab11a.L, clvs1.S, pi4k2b.S, epha4.S, pip4p2.S, slc39a14.S, ubap1.L, pip4p2.L, vps4a.L, plekhf2.S, rab11fip4l.L, tmem106b.L, slc30a3.L, marchf3.L, vps36.L, mapkap1.L, slc9a7.L, scamp5.2.S, appl1.L, stam.S, gga1.L, rab11b.S, vps25.L, inpp4a.S,
lamtor2.L, abhd6.L, zfyve9.L, vopp1.S, rap2a.S, vps37b.S, vps33a.S, slc39a14.L, tspan15.S, cftr.S, rab12.L, abcc4.L, LOC108705066, plekhf2.L, stard3nl.L, nsg1.S, zfyve16.L, tmem59.L, rab11b.2.S, rab5a.S, chmp2b.S, arf6.L, rab11fip4.L, slc11a1.L, abca5.L,
slc31a1.L, plpp2.L, ap5m1.L, chmp1b.S, epha4.L, vps37a.S, chmp4c.S, snx2.S, mmgt1.S, vps18.S, arl8b.L, zfyve28a.S, mvb12a.L, rab11fip5.L, vps28.S, sh3gl1.S, dagla.S, slc31a1.S, tmem163.S, washc2c.L, clvs2.L, snx27.L, syndig1.S, rab11fip1.S, washc1.L,
slc9a7.S, pip4p1.L, snf8.S, marchf3.S, ocrl.L, cd63.L, laptm4b.S, pip4p1.S, snx2.L, ehd1.S, rab4b.S, sorl1.L, rab11b.2.L, rap2b.S, snx27.S, rab11fip2.L, atp11b.L, lamp1.L, pdlim4.L, stam2.L, rab12.S, rab11fip1.L, snx21.L, ehd1.L, stard3.L,
chmp3.S, pmepa1.S, clvs1.L, rufy1.L, arf6.S, abhd17b.S, rab11a.S, appl2.L, rab11fip4.S, rab5b.S, pi4k2b.L, slc15a4.S, slc30a4.S, ephb1.S, pdlim4.S, arf6.2.L, rab5c.L, ldlrad4.L, rab13.L, tmem106b.S, vps4b.S, inpp4a.L, slc38a9.S, marchf8.S, chmp6.S,
appl1.S, rab11fip3.L, slc9a6.L, kif16b.L, rab4b.L, ldlrad4.S, vamp7.S, pacsin2.S
